# FADU

Organism: Homo sapiens
Source: Harmonizome dataset Klijn et al., Nat. Biotechnol., 2015 Cell Line Gene Expression Profiles
Set type: cell line
Association: gene-cell line associations by differential expression of gene across cell lines
Measurement: gene expression by RNA-seq

Cell line derived from squamous cell carcinoma of the hypopharynx. (Experimental Factor Ontology, EFO_0002178)

High expression (790):
CFL1, PSMC1, NRDE2, PPFIA1, BANF1, RNASEH2C, PCNX3, GTSE1, KAT5, GLRX5, BTBD7, PHF5A, CPSF2, CTTN, PAPOLA, SNRPA1, SNHG10, ASB7, PRR34-AS1, JADE2, PRR34, WDR45B, RBM25, FIBP, MRPL28,
PPP4R3A, PPP1R26, MIR4690, MTHFD1, TM2D3, FCF1, SELENOO, CELSR1, SF3B2, TRIP11, TK1, SCARNA13, PRPF38B, DDX24, WDR5, TBC1D22A, XRCC6, RAB1B, ATG2B, TRMU, SCYL1, PPP2R5E, SART1, PLEKHG3, VRK1,
GOLGA5, NRARP, PFKFB1, MED22, RAD52, PIM3, CDPF1, ZNF460, XPNPEP3, ZC3H14, SON, SLC71A1, POLDIP3, BRD1, EFCAB11, LINS1, EIF1AD, GSTP1, TTC7B, NUMB, KLC2, CNTLN, ABCD4, CAGE1, EP300,
MIRLET7BHG, ZMYND19, LTO1, DNLZ, DDX31, TRIM17, TDP1, RELA, FADD, MCAT, UBR7, BCL2L2, EIF2B2, SLC25A5, TTC8, RSRC2, PALB2, PRMT2, DENR, RXRA, SNAPC3, SFSWAP, NUP50, TICRR, SIRT7,
SLC25A5-AS1, RN7SL2, CRELD2, PACS1, AREL1, DPH7, ZNF410, ATXN3, ALG12, SNORD43, RANBP6, WDR89, SASS6, TRAF2, TYW3, GTF2H3, FRRS1, SETD1A, TMEM170A, TRABD, SNAPC4, ST13, CALM1, PLD2, RCE1,
GART, UBAC1, SREK1, UBFD1, ZBTB25, NOTCH1, TOB2, KMT5A, TARS3, DGKH, PRR5-ARHGAP8, FBXL19, FOXK2, LOC90834, ZNF280C, ALYREF, ACTRT3, FZD6, ENTR1, AHSA1, REXO4, SUDS3, TNRC6B, DNAL1, ANKRD10-IT1,
TUBD1, DRAP1, EHMT1, RARG, NELFB, C12orf43, TTC38, ZNRD2, OASL, ALKBH1, ZC3HAV1, RIOX1, BRMS1, DUS1L, LYSET, STEEP1, BRD10, SNORD45C, MRPL12, CIPC, SLIRP, GTF3C4, ZBED6, DMAP1, CCDC137,
L2HGDH, DDX19B, ZDHHC21, GSKIP, TSC1, HELLS, SNORD104, PAK6, PITPNM1, UNC45A, TTLL5, SRSF9, MKNK1-AS1, MRPL11, MIDEAS, PROX2, ZBED4, DHX38, INPP5E, NDUFV1, NDOR1, ZHX1, DIP2A, MTHFSD, S100A2,
SYT12, CCDC120, ATXN10, TTLL12, CHD9, SELENOS, CGAS, QSOX2, MED27, AK3, RFNG, COQ6, ATXN1L, TCEA1, SNORD87, SMG1, TMEM69, CDC37L1, BIRC5, DUSP7, SAMM50, CHD3, SNORA62, C1orf52, MAP3K11,
UBR5, FOXM1, NOC4L, DICER1, TNRC6A, FAT2, CELSR2, YLPM1, IFI27L1, KANSL2, ARTN, SPATA6L, GPS1, PPARA, SBNO1, TAF2, E2F4, ARL13B, SNORA6, PAXX, DRC9, FRMD8, DPP3, SOX15, COASY,
MRPS2, AEBP2, MLH3, SNORA17A, GTSE1-DT, GOT2, NSUN3, TPCN2, RPSA, RBM27, ITPRIPL2, NSD1, DLST, KLHL36, PICK1, JAG2, MIR1281, NKRF, MYO1B, CEP128, SETX, FANCD2, LOC730081, PNN, DNAJB14,
RBM15, OGFOD3, RCL1, ZNF488, AP1G1, ERC1, LRRIQ3, MED30, LOC100507424, AGER, AQP3, CENPM, SNW1, RNF220, MKNK1, SNORD36A, INO80, TBL1XR1, SNORA17B, CCDC17, EFR3A, TTF2, TRAF7, PRMT7, DLK2,
CHD8, NETO2, NFRKB, NPLOC4, COQ7, SRCAP, TGM1, TTC39B, HSPA1B, SUMO3, H2BC6, DPF2, SNORD80, THUMPD1, PDCD10, KDM5A, TENT4A, GRAMD4, S1PR5, MIR1291, LOC100506083, GNL3L, FAAP100, YARS2, SNORD45B,
ANKRD10, DLEU2, SERHL, RABGGTB, CD101, PSEN1, U2SURP, YIF1A, SNORA25, PHF12, PPP6R3, TNFAIP2, NOM1, FASN, KATNB1, EHBP1L1, NEMF, IGHMBP2, RRP7BP, PRR5, BCL2L2-PABPN1, RAD21-AS1, SIPA1, NSUN2, ACD,
TGS1, SNORD60, KTN1, BRD7, ZSCAN12P1, GPATCH2L, FBRS, MCM4, USB1, GTF3C5, KIF14, UPF3B, ZNF772, GTF3C1, TAB1, DNASE1, UTP14A, PKN2, EFHD2, PTGR2, NDUFB1, MTBP, PPL, LOC150776, GATC,
SNORA2C, HSPA1L, TUFM, YBX1, SNORA10, SNORD139, INCENP, SF3B3, SNORD2, ZNF785, CLUHP3, LOC100505870, PPP1CA, CSDE1, DBT, NTN1, SNORD12C, MUTYH, SURF2, YWHAZ, TRAFD1, SNORA7A, SUN2, OTUD1, CFAP20,
MAGOH, SLC26A11, ORC6, SIRAL2, ORC1, GAN, GAPDH, JMJD1C-AS1, P2RX5-TAX1BP3, DUOX1, UNG, ATP6V1H, HSPA1A, GON7, ERG28, CRYZL1, MUS81, TTBK2, ATAD5, JDP2, FBXO27, KDM2A, AACS, PRP4K, TVP23C-CDRT4,
SETD6, TAX1BP3, CREBBP, TOMM22, RAD54L, SLIRP-OT1, SNORD49A, MCF2L2, USP31, CARD10, HASPIN, RHNO1, SCFD1, STON2, DYNC2H1, ZUP1, PAIP1, TMEM40, TVP23B, CDRT4, CAPZA1, CLIP1, SFN, NDUFAF8, PRRC2B,
RABL6, ZNF219, FAM161B, SLC60A2, HERC5, LOC731605, RFC5, KCNJ5-AS1, MIR25, LIN52, SLC20A2, JMJD7, HSP90AB3P, STIL, LRRC45, PSRC1, SLC35A3, MPHOSPH9, SNORA4, TFAM, CEP131, RAD9A, ANGEL1, LOC399900, SNHG33,
HSD17B1, DHX37, ARRDC1-AS1, PMPCA, NECTIN1, CNOT1, UHRF2, STRN3, GAS6-AS1, SNORD14D, TRIM6, RRN3, LOC100507033, ZBTB35, IGFALS, CAMSAP2, CRYZ, ANAPC2, SERHL2, WDR47, TMED2, TSR2, TBL3, CSPP1, BRMS1L,
CTCF, ARMC8, PABPN1, ITPK1, NDC1, HIPK1, TENT4B, AP1G2, CEL, H19, SNU13, AP5B1, EIF5A, TMED10, CCS, ATAD2, CCDC57, VTI1B, ARPIN, RIOK1, PRC1, LOC100130548, RPS2, ZNF644, ACIN1,
RAPSN, NSMAF, ERCC8, SETD1B, DCXR, NF1, LCOR, GTF2A1, SPPL3, TMED8, PRC1-AS1, RPS17, CDC20, ANKRD54, TBC1D22B, FAM91A1, SLC5A3, DYNC1LI2, AIP, EP400, RN7SL1, SNORD50B, SURF6, MIR4691, C17orf107,
SNORD74, BCL7C, TMEM184B, SNORD88C, KIF2C, NEURL4, MNAT1, FASTKD3, TCF20, ZMYM1, AGPAT3, SNORD36C, FBXL14, DUS3L, RBM4B, TOGARAM1, NDUFS8, RPS20, USP24, CHRNE, LRIG2, FANCD2OS, LOC729737, ZNF385A, LTBR,
SPATA7, SNORD14C, FTH1, VAV2, TROAP, EMC2, PHF20L1, CLTRN, CCNL1, MIR4721, POLG, DDX17, ZNF484, XRCC2, BLOC1S2, SMYD4, GLYR1, PSIP1, RIN3, GCN1, USP10, SLX4, LGMN, UBR1, DEPDC1B,
DOP1A, RPS27A, CHORDC1, C2CD2, USF3, SNORD48, PARP2, GFM1, PRICKLE3, ALG10, TEF, SPAG7, NIPBL, COA7, CDC7, BRD3, EMC9, C1D, SLC2A9, RBM14, ZNF165, RBM14-RBM4, GEMIN2, OBSCN, TRAPPC10,
CCNB1, PUS1, ALG1L1P, RAB35, POLR3E, EIF4A3, ADIPOR2, SEC16A, SLC7A5, CSNK2A2, RAN, PTGFRN, RPL39, GPHN, CHMP6, DNAJA2, FXR1, MIR548AA1, PSMA5, NTAQ1, TVP23C, PHC3, LRRC42, AFMID, EARS2,
EIF2B1, SH3BP1, YBX3, N4BP1, UBE2A, NFATC2IP, RPL7, SNORD83A, NOB1, SNORD24, DSCC1, ENTPD5, KHDC1, ACOT2, NDUFA1, ALDH1A3, MRTFA, PRDM10, ZNF691, ATP5PB, POLR3H, TFDP1, ZNF300, RTL6, ECT2,
RAPGEFL1, TBK1, FGD4, PLPP6, PLK1, MIR548D1, WDHD1, NAGS, PHAF1, ISCA2, ELP5, RPS19BP1, KCNK7, ARL6IP1, CDK2AP2, MIR636, VDAC3, POLR2C, PC, LRFN4, KLHL27, BLM, DCAF13, GFOD2, CIP2A,
CHSY1, MAFG, RYR1, IPO4, NDUFA6, DEK, NUFIP2, TMEM134, SVBP, KATNIP, TRIM6-TRIM34, AKAP13, RAD51AP1, PPP4R4, MTSS2, MTHFD1L, KCNJ14, GOLGA3, YBX3P1, NUDT15, H2BC13, GPSM2, COG7, MYNN, GTF2B,
LRRC40, ARHGDIA, SLC25A12, CAV2, NAA50, ZNRD2-DT, RRP7A, SLC25A17, DCAF4, GJA9-MYCBP, MYCBP, EXOC6B, PACRGL, XIAP, MFN1, SFXN5, PHKB, PTGS1, RCC1L, NSUN4, DUS2, TOE1, NCAPD3, SNORA16A, LOC728613,
NRG4, NGFR, AOC3, LOC646214, GDPGP1, SERINC2, SMDT1, P4HB, MIR658, BCL3, BCKDK, CRSP8P, MOAP1, RGS20, AP4S1, RIC1, SNORD96A, VCPKMT, DNAL4, C1RL-AS1, MTG1, ZNF319, PACSIN2, COX6A1, POTEF,
TXNL4B, HEATR3, RBP5, OAT, ENY2, UCK1, ESPL1, ZNF646, POLR1A, EDARADD, ANKRD65, FBXO34, AP3M2, SLC25A32, ZNF202

Low expression (614):
UBQLN2, MINDY3, TMX3, ME2, NBDY, RABL2B, UPRT, MEX3C, LINC00526, LOC100506634, ZXDB, LPIN2, LOC653160, OSCP1, CELF5, SMAD4, ANKRD36C, LINC00342, NLRC4, PGM5P2, LOC286437, KCNAB1, LINC00339, ZNF584, OSGEPL1,
ENKUR, ADAM32, STK4-DT, PDE4C, PDCD4-AS1, COMMD3, UCHL5, VESTAR, ZMYND10, ARL2, HS1BP3, LOC113230, ID2, DNAH12, RMRP, GPBP1, SLC11A1, SPTAN1, PLPP5, PTCHD3P1, SPATA9, CALM2, PCAT6, APC2, FAM217B,
MIR573, C19orf38, LOC100506538, DNAJC1, ZNF404, UBE2M, DPY19L1P1, TNFRSF10A, ENTPD3-AS1, CCDC159, CD99L2, ZNF554, SPDYA, ARL2-SNX15, KCNN1, TMEM234, PPP6R2, KLF9, SLC49A3, C5, HVCN1, MTURN, RABL2A, CHMP2A, STS,
CARF, R3HCC1, TRMT61B, MRPS21, HPX, ZNF132, TAF1B, SOX12, B3GAT3, VPS28, POLI, PTP4A2, FBXL16, GTF3A, PIP5KL1, PAAF1, MAP1LC3B, CFAP61, TNFRSF10A-DT, TEX10, TMEM179B, C3orf38, ASH2L, RNF103, TTC21A,
GPR146, RASA4CP, UNC13A, C19orf73, DDHD2, RASSF4, FAM86DP, RBPJ, CFLAR-AS1, PSPN, MOCS2, PKN1, MMD, NT5C1B, TM2D2, ZNF610, RNASEH1-DT, RPL23AP82, EPOR, MT-TS1, NATD1, PHYH, FUCA1, TRAM2-AS1, IDH3G,
MIR4743, BBC3, RO60, SLC38A9, WIPI1, ACOT13, SH2B2, LINC00667, ZSWIM4, PPM1N, SLC8A2, RP9, MIR4680, MARCHF9, ZNF672, GLRX2, MAP1S, PGRMC2, LRRN4CL, TRAPPC12, MTREX, LZTS3, ZNF517, TNFSF13B, OCEL1,
HMGCL, LINC03040, ZNF329, ZNF446, C1orf54, TOM1, MRPL33, CES3, HLCS, CBX3P2, C1QL3, ARSA, CDC73, NARS1, TLR9, PMVK, MIR3605, ALKBH2, MTFR1L, LOC100507283, RIBC1, FNDC5, CPSF3, LSM1, NSD3,
CGGBP1, KASH5, PHC2, TTC3, TMEM145, SMG1P3, UBE2MP1, CD302, GGT7, YPEL5, ABHD1, ST6GALNAC6, NBAS, BAG1, DYM, USP25, SMAD7, DDC, FHIP2A, MTRNR2L8, ZNF596, LINC01011, MYOM1, CALCOCO1, DLX2,
TMEM44-AS1, CREB3L2, LOC440028, KLF6, RPL23AP53, ERLIN2, AMDHD1, C1QTNF9B, LINC01126, PIGF, LOC100130027, NUDT7, ATOSB, GAB3, ITGA9, KLHL24, CCDC7, DNAH6, LOC100652972, BMF, NOX1, CDC34, PIK3IP1, CEBPZOS, TCAP,
PRDM4, KAZALD1, BRF2, AQP1, DOK1, RDH5, TXNL4A, FBXL22, BAG4, PIN4, BCOR, RAPGEF2, STK40, LDAH, FHIT, PBX3, ZNF844, LY75-CD302, COX7A2L, CBY3, TP53INP2, IGBP1, LOC645513, WASH7P, LOC728730,
DNAJB9, H2BC18, RWDD2A, PLA2G4C, CIMIP2B, MUC3A, SMAD6, BACH1, DPM2, SETD9, ANKRD37, BCL2A1, SIRT4, KIAA0232, TXNL1, ELMOD2, SYN1, C18orf32, HSPA13, TMEM187, ZNF846, LINC01530, EIF2AK3, TGFBR3L, ATP8B5P,
PLPP1, TMEM232, MAP3K1, ZNF442, MAP3K5, PDCL3P4, GIPR, SMG9, SCO2, MYL5, LPXN, C20orf96, SRP14-DT, CMTM7, RAB37, NANP, LOC257396, DCAF10, ZFAND5, PREB, GPR162, IGDCC4, SBF1, SUMF2, TAF12,
MARCHF2, DGAT2, CFLAR, FES, CAMK2N2, RASA4, CACNA1A, SLC16A6, MIR635, ZC3H6, CCNI, CLIC4, GRK4, LOC284023, CRLS1, EOLA1-DT, FKBP2, SPCS3, ATP6V1F, CFAP298, PDCD4, TFB1M, RNY5, HBP1, PGAM2,
LETM2, FAM32A, COXFA4L3, ATP6V1G1, ENO1-AS1, TMEM164, VPS26C, FKTN, RENBP, TRAPPC3, YPEL1, PELO, PDZK1, MZF1, THAP7-AS1, PNCK, EIF4EBP1, GUCD1, CRAT, DCHS1, ANKRD34A, LINC00997, KATNAL2, URI1, ZNF654,
TAS1R3, MIR4793, ARRDC3, RAB10, CABLES1, TTC9C, GLA, ZNF85, SOS1, ZNF324B, SEC24D, LOC100507419, M1AP, MPV17, PPP5D1P, GET1, KBTBD2, DHX29, ZNF608, SLC66A1, FAM117B, SLC25A41, NCAPH2, FBXO11, SPDYE3,
CNN1, ALDH7A1, PNKD, NIPSNAP3B, TP53INP1, ACOX2, PAPPA, FAM228B, CCDC122, LINC01134, TYW5, NONO, TACC1, CCPG1, PDE4B, GALK1, SMPD1, PGK1, DNAAF4-CCPG1, BORCS8, RND2, ATP6V1G2, CYB5R2, RHOBTB3, SRD5A3,
FUZ, RSAD1, ZNF383, AAMDC, MAN1C1, HABP4, SLC66A2, NCBP2, ANO7, FAM86HP, PIGN, ALG3, TMX4, DCP1B, CRIPT, SCARNA16, ANKLE1, INTS5, TMEM59L, CASTOR1, BTG3, KIAA0319L, RAB30, MORF4L2, ANKRD53,
ATG16L2, NRBP2, GAL3ST4, GPN1, BCDIN3D, C1QTNF3, PALD1, SYCE2, CIB2, MIR1279, TCAIM, MAPDA, SNORD59A, GPRASP1, KDSR, FOXO4, ZNF880, PGBD2, TRAK2, STX5, CENPBD2P, IRF2BP2, LIN37, ABR, LAS1L,
EML2-AS1, RAB33B, EIF2B4, TRIM28, DPYSL2, MAPKAP1, TTC3P1, SNAP23, EDEM2, UCP2, PCNP, HHAT, ZNF674, LOC644936, SLC9A5, CARHSP1, C1orf159, PCBP4, C11orf16, SPRY1, AFF1, CCDC74A, TMEM140, DHPS, DRC10,
RPL17-C18orf32, SLC3A1, LOC100131691, RRM2, CCDC107, ZCCHC2, CA11, RASSF1, WBP1, XKR9, TBL1X, ALDH8A1, VEGFB, TTC16, DGLUCY, CD72, SAMD14, JUND, WDTC1, ZMAT5, STIM1, MESP1, CCNP, PIERCE2, CNNM3-DT,
SEC16B, TMEM214, MXRA8, FAM47E, PICALM, ANO8, ACSF3, ZNF763, BMS1, NAA80, RTL8C, INTS12, MST1P2, C1GALT1, RASA4B, CABP7, METTL2A, LACC1, ZNF358, TMEM139, PPP1R15A, XBP1, WASH2P, PLEKHA8P1, CNOT11,
NOP53, SYNGR3, MSRB2, ARSG, VMAC, GARNL3, MOB4, CASTOR3P, TRIM32, ACOT8, MACO1, SEPTIN11, ZCCHC7, P3H3, MAST1, KIRREL3, AKNA, RNFT1, TMC2, AJUBA, SPRED2, COMMD3-BMI1, GSTA4, HEMK2, STAG3,
TIMP2, SVIP, TMBIM4, LOC100506746, BSCL2, ARID3A, WEE2-AS1, ABTB1, TNFRSF1B, SH3BP5L, MIA3, TRPT1, DNAJC4, LOC283887, ZNF396, TPCN1, TNFRSF10D, FUT8-AS1, CCNY, DPY19L3, LOC100507487, A1BG, PTPN18, BATF2, TIAM2,
NDUFS4, TRAPPC9, COP1, USP46-DT, CEMIP2, ACE, ZNF625-ZNF20, KCNQ1OT1, LZTFL1, KLF11, NEDD4L, NBPF15, ZBTB20, KDM4B, TEKT4P2, RTN3, LOC100507002, SLC66A3, ARHGAP44, DDA1, SLAIN2, LOC100129550, CCNG2, KAT14, HLA-DMA,
CATSPERE, MUC3B, ZNF41, LOC100506023, ARL13A, FBXW8, EGLN1, ARL15, WAC-AS1, TFEB, EMILIN1, TTC41P, RAB30-DT, LINC02901
